leptin receptor binding
Canis lupus familiaris, Gene Ontology annotations

Binding to a leptin receptor.

Identifier: GO:1990460
Parent terms: is a signaling receptor binding
Aspect: molecular function
Evidence codes: IBA biological aspect of ancestor; IEA electronic annotation

Genes annotated directly (2):
- LEP (leptin): enables, IBA; IEA
- SNX4 (sorting nexin 4): enables, IEA
